# HuCCT1

Organism: Homo sapiens
Source: Harmonizome dataset Sanger Dependency Map Cancer Cell Line Proteomics
Set type: cell line
Association: gene-cell line associations by differential expression of genes across cell lines
Measurement: protein expression by mass spectrometry

Higher abundance (99):
- ANKHD1 (ankyrin repeat and KH domain containing 1)
- BMS1 (BMS1 ribosome biogenesis factor)
- BOP1 (BOP1 ribosomal biogenesis factor)
- C11orf98 (chromosome 11 open reading frame 98)
- CD47 (CD47 molecule)
- CGN (cingulin)
- CLPTM1 (CLPTM1 regulator of GABA type A receptor forward trafficking)
- CSTF3 (cleavage stimulation factor subunit 3)
- CYP51A1 (cytochrome P450 family 51 subfamily A member 1)
- DDX18 (DEAD-box helicase 18)
- DDX21 (DExD-box helicase 21)
- DDX24 (DEAD-box helicase 24)
- DDX47 (DEAD-box helicase 47)
- DDX50 (DExD-box helicase 50)
- DDX52 (DExD-box helicase 52)
- DDX56 (DEAD-box helicase 56)
- DDX60 (DExD/H-box helicase 60)
- DHCR7 (7-dehydrocholesterol reductase)
- DHX15 (DEAH-box helicase 15)
- DHX9 (DExH-box helicase 9)
- DKC1 (dyskerin pseudouridine synthase 1)
- DNMT3B (DNA methyltransferase 3 beta)
- DPM3 (dolichyl-phosphate mannosyltransferase subunit 3, regulatory)
- EMC6 (ER membrane protein complex subunit 6)
- EMG1 (EMG1 N1-specific pseudouridine methyltransferase)
- EXOSC1 (exosome component 1)
- EXOSC10 (exosome component 10)
- EXOSC2 (exosome component 2)
- EXOSC4 (exosome component 4)
- EXOSC5 (exosome component 5)
- EXOSC6 (exosome component 6)
- EXOSC9 (exosome component 9)
- FBLL1 (fibrillarin like rRNA 2'-O-methyltransferase 1)
- FBXO28 (F-box protein 28)
- FTSJ3 (FtsJ RNA 2'-O-methyltransferase 3)
- GAR1 (GAR1 ribonucleoprotein)
- GTPBP4 (GTP binding protein 4)
- HEATR1 (HEAT repeat containing 1)
- HNRNPUL2 (heterogeneous nuclear ribonucleoprotein U like 2)
- HSD17B12 (hydroxysteroid 17-beta dehydrogenase 12)
- IMP3 (IMP U3 small nucleolar ribonucleoprotein 3)
- IMP4 (IMP U3 small nucleolar ribonucleoprotein 4)
- INF2 (inverted formin 2)
- ITGA2 (integrin subunit alpha 2)
- KHK (ketohexokinase)
- KRR1 (KRR1 small subunit processome component)
- LDLR (low density lipoprotein receptor)
- LOC100421265
- LOC101929355
- LOC105373020 (uncharacterized LOC105373020)
- MESTP4 (mesoderm specific transcript pseudogene 4)
- MRPL19 (mitochondrial ribosomal protein L19)
- MRPL38 (mitochondrial ribosomal protein L38)
- MRPS27 (mitochondrial ribosomal protein S27)
- MTMR11 (myotubularin related protein 11)
- MYBBP1A (MYB binding protein 1a)
- NAT10 (N-acetyltransferase 10)
- NCEH1 (neutral cholesterol ester hydrolase 1)
- NEDE (nephropathy, progressive, with deafness)
- NIP7 (nucleolar pre-rRNA processing protein NIP7)
- NOC2L (NOC2 like nucleolar associated transcriptional repressor)
- NOC4L (nucleolar complex associated 4 homolog)
- NOL11 (nucleolar protein 11)
- NOL6 (nucleolar protein 6)
- NOL7 (nucleolar protein 7)
- NOP56 (NOP56 ribonucleoprotein)
- NOP58 (NOP58 ribonucleoprotein)
- NSDHL (NAD(P) dependent 3-beta-hydroxysteroid dehydrogenase NSDHL)
- OCIAD2 (OCIA domain containing 2)
- PALS1 (protein associated with LIN7 1, MAGUK p55 family member)
- PARVB (parvin beta)
- PI4KB (phosphatidylinositol 4-kinase beta)
- PRPF8 (pre-mRNA processing factor 8)
- PTBP1 (polypyrimidine tract binding protein 1)
- RALA (RAS like proto-oncogene A)
- RBM34 (RNA binding motif protein 34)
- RCC1 (regulator of chromosome condensation 1)
- RCL1 (RNA terminal phosphate cyclase like 1)
- RDH11 (retinol dehydrogenase 11)
- RETSAT (retinol saturase)
- RPS15 (ribosomal protein S15)
- RRP8 (ribosomal RNA processing 8)
- RRP9 (ribosomal RNA processing 9, U3 small nucleolar RNA binding protein)
- SEC61B (SEC61 translocon subunit beta)
- SEC61G (SEC61 translocon subunit gamma)
- SNRNP200 (small nuclear ribonucleoprotein U5 subunit 200)
- SNRNP40 (small nuclear ribonucleoprotein U5 subunit 40)
- TBL3 (transducin beta like 3)
- THBS1 (thrombospondin 1)
- TJP1 (tight junction protein 1)
- TRA2A (transformer 2 alpha homolog)
- UACA (uveal autoantigen with coiled-coil domains and ankyrin repeats)
- UTP14A (UTP14A small subunit processome component)
- UTP15 (UTP15 small subunit processome component)
- UTP18 (UTP18 small subunit processome component)
- WDR12 (WD repeat domain 12)
- WDR36 (WD repeat domain 36)
- WDR43 (WD repeat domain 43)
- YARS2 (tyrosyl-tRNA synthetase 2)

Lower abundance (98):
AKR1E2, ANKRD17, ANP32A, ANP32B, ATP6V0A2, ATXN2L, AVEN, BRD8, C12orf57, CAP2, CAPRIN1, CDC26, CDC42BPA, CFDP1, CLINT1, CNOT1, COPZ1, DCAF7, DCTN4, DNAJA2, DYNC1I2, EDC3, EDF1, EDIL3, EIF2B4,
EIF3K, EIF4B, EIF4G2, EIF4H, EPS15L1, FAF1, G3BP2, GGCT, GIT1, GLCE, GNE, GOLGA3, HDAC3, HSP90AA4P, HSPB8, IRF3, JMJD6, LANCL1, LDHB, LINC01254, LOC101928572, LOC102724603, LSM12, MAP4, MSK32,
MYH1, NAA10, NFIC, NUCKS1, NUTF2, OXSR1, PABPC1L, PAK4, PDCL3, PGM2, PGP, PITHD1, PITPNB, PPM1A, PPM1G, PRKRA, PRRC2A, PRRC2C, PTPN11, PTPN7, PTPRN2, RABGAP1, RHEB, RNASEH2A, RNF113A,
RNF20, RPLP2, RPS10, RPS19, RPS20, RUFY1, SEC23A, SEC31A, SERBP1, SET, SRSF2, ST3GAL6, STEAP3, TAF12, TFG, THUMPD1, UBAP2L, UBE2O, UPF1, USP14, USP8, VBP1, VLDLR

Link: https://cellmodelpassports.sanger.ac.uk/passports/SIDM00587
